Organism: Homo sapiens
Source: Enrichr library Rummagene transcription factors
Set type: gene sets mined from supplementary tables of open-access papers
Resource: https://rummagene.com/

Genes (49):
MEFV PHF11 BATF PITX1 HIRA PML HESX1 HIVEP2 SAMD9L DTX3L ETS2 STAT1 ATF5 TCF4 SSB NR4A3 SP100 STAT4 EIF2AK2 IFIT1 SKIL DHX58 ELF4 ASCL2 IFIT1B
IRF7 ZBP1 IFIH1 IFIT2 CIITA MAFB CEBPD BRIP1 PARP14 STAT2 PHACTR4 BAZ1A NFIX IRF1 SAMSN1 TRIM31 SP110 PARP10 IGFBP4 IFIT3 NMI FGD2 PARP9 PNPT1

Gene list: PMC7780220-12943 2020 1301 MOESM8 ESM.xlsx-Fig 3E TF-DEGs-Summary 52 Transcriptional Factors In LPS-induced DEGs And All Of Them Were Sensitive To THZ1 IRF6
Study: PMC7780220
